Organism: Homo sapiens
Source: TFLink, small- and large-scale evidence

Targets (39):
SMURF2, SIX2, ZFP64, PTCD1, SLC11A2, PTPA, RND2, GTPBP2, ANK3, ZFP36L1, PLXNB1, S100A13, CASTOR3P, HSPBAP1, C2CD4A, SLC49A4, KCNG3, PKD1L2, S100A1, CABLES1, CLTC, ADA, OTUD5, CLIP1, SEMA3B,
CPSF4, ZNF862, USP2, FBXW7, TMPRSS4, PFN2, OVOL2, GPR146, GREB1L, DLG5, PPP4R3B, STAG2, METTL2A, GSE1

Transcription factor: SIX4 (SIX homeobox 4)
